Organism: Homo sapiens
Source: Enrichr library Transcription Factor PPIs
Set type: proteins that physically interact with the named protein or belong to its complex

Genes (184):
ABCF1, ALDH18A1, ATP6V1A, BIRC2, CAND1, CAVIN1, CAVIN3, CBX6, CBX8, CDC5L, CDK2, CDK9, COPS5, CUL1, CUL2, CUL3, CUL4B, CUL5, DCUN1D1, DDOST, DDX1, DDX28, DHX9, DIMT1, EDC4,
EEF1A1, EEF1G, EIF2AK2, EIF2B2, EIF2B3, EIF4A1, EIF4A3, ESR1, FKBP3, FLNA, FN1, GABARAP, GABARAPL1, GABARAPL2, H2AX, HDAC5, HNRNPA1, HNRNPH1, HNRNPR, HNRNPU, HNRNPUL1, HSPA5, IARS2, IFIT1, IFIT2,
IGF2BP3, IL7R, ILF3, ITGA4, JUP, KHDRBS2, LAMP1, LAMTOR3, LBR, MAGOH, MAP1LC3A, MAP1LC3B, MAP3K14, MEPCE, MFN1, MIF4GD, MOV10, MPHOSPH6, MRE11, MRPL17, MRPL21, MRPL23, MRPL24, MRPL28, MRPL38,
MRPL50, MRPL55, MRPL58, MRPS26, MRPS28, MRPS34, MTR, MYOF, NANOG, NEDD8, NENF, NFKB2, NMT1, NOP56, NSD2, PC, PCLAF, POU5F1, PPID, PPT2, PRKDC, PTBP1, PTBP3, PUF60, PYROXD1,
RAB6C, RANBP2, RAP1B, RBM14, RCN1, RELA, RFC4, RHOB, RPL10, RPL10A, RPL11, RPL14, RPL17, RPL18, RPL19, RPL21, RPL23, RPL23A, RPL31, RPL4, RPL6, RPL7, RPL7A, RPL8, RPL9,
RPLP0, RPLP0P6, RPS13, RPS15A, RPS16, RPS2, RPS20, RPS23, RPS24, RPS26, RPS3, RPS4X, RPS6, RPS8, SARS2, SCFD1, SF3A2, SF3B1, SF3B4, SFXN1, SFXN2, SGSM2, SIRT7, SNAP23, SND1,
SOAT1, SON, SPTAN1, SREK1, SRRM2, SRSF3, SRSF5, SRSF7, SSR4, SUMO1, SUMO2, SUPT5H, SYNCRIP, TADA2A, TAT, TBC1D2, TIMM13, TOMM22, TPM4, TRA2B, TRIM56, TXN2, UBC, UBD, UBL4A,
VCAM1, VTN, WDR44, XRCC5, XRCC6, YBX1, YES1, YWHAE, ZBTB8B

Gene list: ILF2
